Duodenal polyposis
Homo sapiens, Human Phenotype Ontology gene annotations

Presence of multiple polyps in the duodenum.

Identifier: HP:0004783
Synonyms: Multiple duodenal polyps
Parent terms: is a Small intestinal polyposis

Genes with this phenotype in their diseases (5):
- ENG (endoglin): Generalized juvenile polyposis/juvenile polyposis coli (ORPHA:329971, very rare)
- APC (APC regulator of Wnt signaling pathway): Attenuated familial adenomatous polyposis (ORPHA:220460, frequent); familial adenomatous polyposis 1 (OMIM:175100, 90%); 5q22 microdeletion syndrome (ORPHA:261584, frequent); 1 more
- SMAD4 (SMAD family member 4): Generalized juvenile polyposis/juvenile polyposis coli (ORPHA:329971, very rare)
- MSH3 (mutS homolog 3): familial adenomatous polyposis 4 (OMIM:617100, 1/4)
- BMPR1A (bone morphogenetic protein receptor type 1A): Generalized juvenile polyposis/juvenile polyposis coli (ORPHA:329971, very rare)
